lipid transfer activity
Saccharomyces cerevisiae S288C, Gene Ontology annotations

Removes a lipid from a membrane or a monolayer lipid particle, transports it through the aqueous phase while protected in a hydrophobic pocket, and brings it to an acceptor membrane or lipid particle. This results in intermembrane transfer of lipids.

Identifier: GO:0120013
Synonyms: intermembrane lipid transfer activity
Parent terms: is a transporter activity; is a lipid carrier activity
Child terms with annotated genes: phosphatidylinositol transfer activity (6); phospholipid transfer activity (8); sterol transfer activity (11); sphingolipid transfer activity (3); lipid exchange activity (2)
Aspect: molecular function
Evidence codes: IBA biological aspect of ancestor; IDA direct assay; IEA electronic annotation

Genes annotated directly (6):
- ATG2 (Atg2p): enables, IDA PMID:32883836
- MDM12 (ERMES complex subunit MDM12): contributes to, IDA PMID:29279306 | enables, IDA PMID:29279306
- MMM1 (ERMES complex subunit MMM1): contributes to, IDA PMID:29279306; IBA
- SVF1 (Svf1p): enables, IEA
- YDR222W (uncharacterized protein): enables, IEA
- YLR225C (uncharacterized protein): enables, IEA

Further genes annotated to more specific terms (25):
LAM5 OSH3 PDR16 UPS3 SEC14 CSF1 LAM4 BOI2 YKL091C PDR17 UPS2 SWH1 HES1 OSH6 CSR1 UPS1 NPC2 VPS13 LAM6 KES1 SFH5 BOI1 OSH2 OSH7 YSP2
